histone deacetylase complex
Homo sapiens, Harmonizome dataset COMPARTMENTS Text-mining Protein Localization Evidence Scores

A protein complex that possesses histone deacetylase activity. (Gene Ontology, GO_0000118)

Set type: cellular component
Association: protein-cellular component associations from automated text-mining of biomedical literature
Measurement: association by text-mining

Genes (314):
CHD4, MTA1, HDAC9, HDAC1, MTA2, SIN3A, HDAC2, MTA3, RBBP4, HDAC3, SETD2, SAP30, ZFPM1, SUDS3, H3-7, NCOR1, H3-3B, H3-3A, SAP18, RCOR1, CHD3, PHF21A, GATAD2B, KDM1A, MBD3,
GATAD2A, SMARCA4, SMARCA2, CDK2AP1, MBD3L1, HIC1, ARID4A, SALL1, SINHCAF, BRMS1, BRMS1L, SETD1A, MECP2, ING3, BCL11B, SIN3B, MBD3L2, REST, SETDB1, PCCA, ING2, EBF1, ZBTB16, H4C15, H4C2,
H4C3, H4C8, H4C14, H4C1, H4C6, H4C4, H4C5, H4C12, H4C11, H4C9, H4C16, H4C13, EGLN2, ZNF157, RNF220, ZFHX4, MBD2, ZNF521, HDAC4, TMEM71, JDP2, ARID4B, ZNF22, NCOR2, ZNF423,
SAP25, SKI, RBBP7, ZGPAT, HDAC5, ZNF827, PIAS2, RNF144A, CARM1, KAT7, HESX1, KLF10, ZNF467, STK17A, NANOG, EFCAB6, SALL4, CYP26C1, MYB, KMT2E, PHF6, ZBTB7A, ZFPM2, SUV39H1, RUNX1,
TP53, CIRSR, PIMREG, GFI1B, MBD5, HOXD8, ESR1, ING1, FOXK1, TBL1X, IKZF1, BCOR, KLF16, TBL1XR1, KDM5A, PIAS1, DNAH8, TRIM27, GIGYF2, CCL14, KLF1, FOXN3, FOXP4, BCL6, ISYNA1,
CFDP1, SMARCA1, KAT5, NAB2, PRMT5, FOXK2, PHF12, TBL1Y, FOXP1, YY1, SMARCA5, ACTL6A, DHX30, KAT2B, TBX18, E2F7, EOMES, MECOM, APPL1, TBX20, HNMT, SAP30L, SMYD2, TLE1, NFX1,
ATOH1, L3MBTL2, LAMTOR2, HIPK2, SCRG1, ISCA2, NPRL3, PIAS3, METTL3, RLIM, BRCA1, TRIM28, LECT2, PAX5, NAB1, PPP2R1A, RNF168, PRMT7, ZNF217, LMO2, NRIP1, TRIM24, EGR2, CDKN1A, SAE1,
ARID1A, EGR1, DNMT1, LMO1, RB1, PHF19, RPL26L1, ABRA, TBX6, ELF5, TET1, KDM3A, ING5, EZH2, RNF8, CDH1, MXD1, TAL1, FOXG1, MYCBP, POLR2A, GBX2, SIRT1, HDAC10, KMT5B,
DYRK2, CTBP1, LDB1, SETD1B, CDX2, DMAP1, DNMT3B, SLBP, EWSR1, HDAC6, WDR77, CYP26B1, DCAF1, GRB14, KDM5B, H2AC20, H2AC18, H2AC19, GPS2, CITED1, PROP1, PAX2, E2F4, BHLHE22, GLI1,
SETD7, DHX9, EDN3, SATB1, RUVBL1, ZNF222, SUZ12, FGF8, CDKN1C, SIRT7, RARA, HSF1, SIRT4, MCRS1, CIDEB, SIRT5, RPL26, HBG2, TRIM10, ARID1B, TAF1L, TRIM26, SUMO1, AKR1C4, ATRX,
RAD50, ID2, TRIM15, ING4, CBFA2T3, SUPT4H1, MXI1, ME3, SIRT6, CDK7, SIRT2, SIRT3, HNRNPL, CHD1, SUPT5H, GTF3C1, KNG1, MCM8, ATF2, PIN1, CEBPD, CNOT2, DICER1, FGF4, SP1,
CD82, APBB1, MYO5A, MAF, CDH3, BAZ2A, TTF1, GATA2, UBA2, SLC1A3, HARS1, PPIA, FOXH1, SIX2, RAD21, BCL11A, MAT2A, RNF2, TIPIN, EGLN3, MORF4, NPPA, RSPO1, POLI, EHMT1,
SMARCE1, TDG, CHD1L, TAF1, TCF12, CCL2, MDM2, THBS4, EGR3, WIPF2, PLAUR, BIRC5, PELP1, SENP1
